Pathway: Fabry disease pathway
Species: Rattus norvegicus
Database: Rat Genome Database Pathway Ontology annotations
Description: An X-linked inherited metabolic disorder resulting from alterations in lipid metabolic pathways. It is due to defects in alpha-galactosidase leading to accumulation of glycosphingolipids in blood vessels.
Identifier: PW:0002103
Parent terms: is a X-linked genetic disease pathway; is a sphingolipidosis pathway
Evidence codes: ISO sequence orthology

Genes annotated directly: ISO from SMPDB (23):
Gba1 Sptlc1 Acer1 Ugcg Plpp1 Sgpp2 Degs2 Cerk Galc Sphk2 Gal3st1 Enpp7 B4galt6 Kdsr Sgms1 Ugt8 Glb1 Gla Sptlc2 Acer3 Neu3 Arsa Sgpl1
